Organism: Homo sapiens
Source: Probes & Drugs

Targets (10):
- AGTR1 (angiotensin II receptor type 1): biochemical pActivity 5.13
- MAOA (monoamine oxidase A): biochemical pActivity 4.6
- MAOB (monoamine oxidase B): biochemical pActivity 6.75
- MAPT (microtubule associated protein tau): biochemical pActivity 5.35
- NPC1 (NPC intracellular cholesterol transporter 1): biochemical pActivity 5.9
- PHKA2 (phosphorylase kinase regulatory subunit alpha 2): biochemical pActivity 5.34
- PKM (pyruvate kinase M1/2): biochemical pActivity 5.05
- RAB9A (RAB9A, member RAS oncogene family): biochemical pActivity 6.25
- RORC (RAR related orphan receptor C): biochemical pActivity 5.0
- SMN1 (survival of motor neuron 1, telomeric): biochemical pActivity 4.85

Compound: GNF-PF-2307
